# morphogenesis of embryonic epithelium

Organism: Mus musculus
Source: miEAA, miRPathDB GO Biological process mature

microRNAs (1):
- mmu-miR-503-5p
